Organism: Mus musculus
Source: Mouse Genome Informatics, Mammalian Phenotype annotations of single-gene genotypes

Genes whose perturbation gives this phenotype (1):
- Psph (phosphoserine phosphatase): Psph<tm1a(EUCOMM)Hmgu>/Psph<tm1a(EUCOMM)Hmgu>

Phenotype: absent posterior commissure
absence of the band of nerve fiber tracts that span the longitudinal fissure beneath the habenula of the pineal body and over the cerebral aqueduct, interconnecting the left and right pretectal regions and some midbrain nuclei
Identifier: MP:0013850
Synonyms: absent epithalamic commissure
Parent terms: is a abnormal posterior commissure morphology
